Organism: Homo sapiens
Source: ChEA3, Enrichr query co-occurrence library
Content: the 300 genes that most often appear with the factor in gene lists submitted for enrichment analysis

Co-occurring genes (295):
ZNF764, ZNF689, PRXL2A, ZNF768, SRCAP, ZNF688, ZNF48, DDR2, SEPHS2, NCOA3, SOX4, FOS, PRR14, ZNF785, KEAP1, POLR1G, ITGAL, ZNF512B, H2AX, PPDPF, ICAM1, CD2BP2, VSIG2, DCTPP1, FBRS,
CIRBP, SNN, CEBPB, SPHK2, ZNF771, TBC1D10B, ZFP90, CTDSP1, NOTCH1, S100A10, PHGDH, TTYH3, NOL4L, GDF15, TMEM268, HHAT, SYNGR1, SOCS1, RMI2, NUPR1, INAVA, EFNA2, TSPAN14, B3GNT2, AHRR,
NEURL1, PFKFB3, TNFRSF14, DNAJC4, FOSL2, S1PR2, LFNG, PDPK1, PRDM1, OSER1, FTH1, NAGLU, TPPP, CBX7, DNPEP, CLN3, TUFT1, PLAU, BCL9L, TRIB1, THEM4, PDLIM7, ZCCHC24, PPP1R15A, FURIN,
WSB1, JDP2, EGR1, CAMTA1, HOOK2, TCTA, ESRRA, GKN1, FUT1, LITAF, TMEM250, ERRFI1, PEX10, RABEP2, SMAD7, SBK1, BHLHE40, DIPK1B, PDGFB, TSKU, ERBB2, GHDC, CAVIN1, IRF5, IQCE,
FUBP1, ATXN2L, DBN1, TRMT112, FOXO1, GC, BLM, MRPL4, PPIF, STAT5A, EEF1A2, FZR1, SLC37A4, CCDC71, VCL, GPR137, PHLDB1, LAMC1, RPS6KA2, F11R, GRWD1, NSD1, LMNA, BACH2, MIDN,
ORMDL3, VDR, IFNGR2, DELE1, STAT3, MEX3A, S100A11, MELTF, PLK1, GPX4, PTGER4, KIF21B, RPS6KA4, CTIF, AIG1, ZMIZ1, CCDC86, KCNH4, ADO, MACROD1, TMEM109, TMEM132A, HELZ2, PDE4A, B4GALT7,
RPL3, PSMB8, TM7SF2, PGAP3, DOK3, CXCL8, GRK6, CCDC88B, NRXN2, CYTH2, COX4I1, SLC44A2, GPX1, FADS1, NFIL3, GPSM1, CELF3, TRAF3, P4HTM, SYT7, ARHGEF2, AMT, CELSR3, TMED10, BAD,
RGS14, RBM17, NICN1, CCL2, SLC2A4RG, P2RY11, IL15RA, PRKCB, YPEL1, AP5B1, ZBTB46, TTPAL, CSTB, NUDT22, PLCL1, GLS2, TMEM9, B3GALT6, APOLD1, TUFM, CTSD, HYOU1, IL10RB, LIME1, EPRS1,
CCDC8, ORAI3, PFKL, ICOSLG, STARD3, LNPEP, MXD3, CTSZ, PTK6, PHTF1, AMZ1, CEBPA, NUCB1, SULT1A1, ZFP36L1, VEGFB, HNF4A, ZC3H4, SMPD3, RAVER1, POFUT4, ATF4, MICA, PRKCD, INO80,
DNMT3B, AGPAT2, UCKL1, NFKB1, RPL18, KSR1, MLH3, GNPDA1, STIP1, JUND, PXDN, ATG4D, TRPM2, ZDHHC11, CCDC85B, TRPT1, PLCB3, APOBEC3F, STMN3, JAZF1, DNMT1, S1PR5, RSL1D1, SEC14L3, SPRY4,
HDAC7, KRI1, ARID3A, NOTCH2, DECR1, DDX6, PHACTR2, APOBEC3C, FLNC, RPAP1, NEXN, GNA12, IRF8, PPAN, NDUFAF3, RNF145, ATP6V0A1, MTPAP, FADS2, CHORDC1, NECTIN4, NUSAP1, KCNQ2, CXCL1, CDC37,
CPEB4, IRF1, CDKAL1, PTP4A3, PRR7, IFNAR2, WNT4, TMCO4, SERBP1, PKN1, SLC22A5, EFR3B, EXOC3, CTDSP2, GPC1, USF1, SH2B1, CDH15, EIF3G, PLXNB1

Transcription factor: ZNF747 (zinc finger protein 747)
